# GO0034394 protein localization at cell surface

Organism: Homo sapiens
Source: miEAA, miRWalk GO mature

microRNAs (52):
- hsa-let-7b-5p
- hsa-miR-1-3p
- hsa-miR-103a-3p
- hsa-miR-122-5p
- hsa-miR-1226-3p
- hsa-miR-124-3p
- hsa-miR-125b-5p
- hsa-miR-128-3p
- hsa-miR-130b-5p
- hsa-miR-132-3p
- hsa-miR-133b
- hsa-miR-149-5p
- hsa-miR-155-5p
- hsa-miR-15b-5p
- hsa-miR-16-5p
- hsa-miR-181a-5p
- hsa-miR-186-5p
- hsa-miR-193b-3p
- hsa-miR-196a-5p
- hsa-miR-200a-3p
- hsa-miR-200c-3p
- hsa-miR-20a-5p
- hsa-miR-21-5p
- hsa-miR-214-3p
- hsa-miR-221-3p
- hsa-miR-222-3p
- hsa-miR-23a-3p
- hsa-miR-23b-3p
- hsa-miR-26b-5p
- hsa-miR-30a-5p
- hsa-miR-31-5p
- hsa-miR-320a-3p
- hsa-miR-320b
- hsa-miR-324-5p
- hsa-miR-331-3p
- hsa-miR-335-5p
- hsa-miR-34a-5p
- hsa-miR-378a-3p
- hsa-miR-423-3p
- hsa-miR-424-5p
- hsa-miR-484
- hsa-miR-532-3p
- hsa-miR-559
- hsa-miR-615-3p
- hsa-miR-661
- hsa-miR-7-5p
- hsa-miR-744-5p
- hsa-miR-877-3p
- hsa-miR-9-5p
- hsa-miR-92a-3p
- hsa-miR-92b-3p
- hsa-miR-935
